Set: PMC7773934-Table 1.XLSX-Table S2-Supplementary Table 2 TBX22 Co-Expressed Genes Detailed Results TBX22
Species: Homo sapiens
Database: Enrichr library Rummagene transcription factors
Study: PMC7773934
Set type: gene sets mined from supplementary tables of open-access papers
Resource: https://rummagene.com/

Genes (1733):
AACS, AAK1, AASS, ABAT, ABCB6, ABCC3, ABCC8, ABHD17B, ABLIM2, ABR, ABTB2, ABTB3, ACACB, ACKR3, ACOT7, ACOT9, ACOX2, ACP5, ACSF2, ACSM5, ACTBL2, ACTN1, ACVR1B, ADAM22, ADAMTS14,
ADAMTS3, ADAMTS5, ADAT2, ADCY7, ADCY8, ADGRA3, ADGRV1, ADIG, ADIPOR2, ADK, ADM2, ADORA1, AGBL4, AGL, AGPAT4, AGTR1, AHCYL2, AHNAK2, AHR, AK7, AKAP3, AKIRIN2, AKNA, ALDH1A1, ALDH1A3,
ALDH3B1, ALDH9A1, ALG1, ALG1L2, ALKBH5, ALOX15B, ALOX5, ALOX5AP, AMOT, ANAPC13, ANGPTL1, ANK2, ANK3, ANKEF1, ANKK1, ANKLE2, ANKRD37, ANKRD46, ANKS1B, ANO3, ANXA1, ANXA11, ANXA2, ANXA2P2, ANXA6,
AOX1, AP4S1, APOL1, APOL2, AQP4, AR, ARAP1, ARF6, ARHGAP10, ARHGAP22, ARHGAP23, ARHGAP24, ARHGAP28, ARHGEF33, ARHGEF4, ARHGEF9, ARL4D, ARL5A, ARMC2, ARPC1B, ARPC5L, ARRDC2, ARRDC4, ARSJ, ARSK,
ASPHD1, ASPRV1, ASRGL1, ASTE1, ASXL3, ATG13, ATG4C, ATIC, ATOSA, ATP10D, ATP1A1, ATP1B3, ATP2C2, ATP6V0E2, ATP6V1B2, ATP7B, ATPSCKMT, ATRNL1, ATXN7L1, ATXN7L3B, AVPI1, AVPR1A, AXIN1, AXIN2, B2M,
B3GALNT2, B3GALT2, B3GNT3, B3GNT9, BAG3, BAG6, BAIAP3, BANK1, BASP1, BBC3, BBLN, BBOF1, BBS4, BCAP29, BCDIN3D, BCL2, BCL2L1, BCO2, BEAN1, BEX1, BEX2, BEX3, BFSP1, BHLHE40, BID,
BMAL1, BMERB1, BMP8A, BMP8B, BNC1, BRD2, BTBD17, BTG3, BTNL9, C2CD2, C2CD4A, C2CD4B, C3, CA4, CAAP1, CAB39L, CABCOCO1, CABIN1, CABLES1, CACNA2D2, CACNA2D3, CACNB4, CACNG4, CALCOCO2, CALR,
CAMK2N1, CANX, CAPS2, CAPSL, CARD11, CARTPT, CASP12, CAST, CATSPER1, CATSPERE, CAVIN2, CBR3, CBX3, CC2D1B, CC2D2A, CCDC110, CCDC121, CCDC126, CCDC13, CCDC146, CCDC149, CCDC170, CCDC178, CCDC30, CCDC40,
CCDC81, CCDC87, CCDC9B, CCL2, CCM2, CCN1, CCNA1, CCND3, CCSAP, CCSER1, CCT8, CD151, CD164L2, CD24, CD276, CD302, CD36, CD55, CD59, CD74, CDADC1, CDC14B, CDC14C, CDC42BPG, CDC42EP1,
CDC42EP2, CDC42EP3, CDC42EP5, CDCP1, CDH11, CDH16, CDH3, CDHR3, CDNF, CDON, CDR2, CDSN, CEACAM1, CEACAM5, CEACAM6, CEACAM7, CECR2, CELF4, CEP126, CEP152, CEP170B, CEP85, CFAP126, CFAP206, CFAP210,
CFAP221, CFAP43, CFAP44, CFAP53, CFAP54, CFAP57, CFAP61, CFAP69, CFB, CGNL1, CHD3, CHEK2, CHI3L1, CHKA, CHRFAM7A, CHRNA7, CHST14, CIB4, CIITA, CITED1, CKB, CKLF, CLCC1, CLCNKA, CLCNKB,
CLDN1, CLDN10, CLDN4, CLDN7, CLEC16A, CLEC5A, CLIC1, CLIP3, CLMN, CLN5, CMTM3, CNFN, CNIH4, CNN3, CNOT4, CNST, CNTFR, CNTN3, CNTN5, COG5, COIL, COL23A1, COL25A1, COL4A5, COL4A6,
COL8A2, COL9A3, COLEC10, COLEC11, COPZ1, COPZ2, COQ7, CORO1C, CORO2B, COX20, CPAP, CPQ, CPXM1, CRABP1, CRB3, CREB5, CRELD1, CRELD2, CRY2, CSF2, CSGALNACT1, CSNK1G1, CSRP2, CST6, CSTB,
CTH, CTSA, CTSC, CTSD, CTSH, CTSS, CTTN, CTXN1, CUX1, CWH43, CXCL16, CXCL17, CXXC4, CYB561, CYB5D1, CYP1B1, CYP20A1, CYP26B1, CYP27B1, CYP2S1, CYP46A1, CYP7B1, CYSRT1, CYTH3, DBH,
DCAF17, DCLK2, DCSTAMP, DDA1, DDB2, DDOST, DENND11, DENND6A, DEPDC1B, DEPTOR, DGKI, DHDH, DHRS3, DHRS7, DHTKD1, DHX29, DHX40, DICER1, DIO1, DIO2, DIPK1A, DIRAS2, DIS3L, DIS3L2, DLG2,
DLGAP4, DNAAF1, DNAAF11, DNAAF3, DNAAF8, DNAH6, DNAH7, DNAI7, DNAJB11, DNAJC3, DNAJC5, DNAL1, DNALI1, DNMT3B, DOK6, DOK7, DPP4, DPP6, DPY19L2, DPY19L2P1, DPY19L2P2, DRAM1, DRAXIN, DRC2, DRC9,
DSC2, DST, DSTN, DTD2, DTWD1, DTX4, DUOX1, DUOX2, DUOXA2, DUSP19, DUSP23, DUSP4, DUSP5, DUSP6, DVL1, DVL1P1, DYNC1I1, DYNLRB2, DYRK3, DZANK1, DZIP3, EBAG9, EBF4, EBI3, ECE1,
EDEM1, EDN3, EEF1AKMT3, EEF1B2, EFCAB12, EFCC1, EFHC2, EHBP1L1, EHD2, EIF2B2, EIF4G3, EIPR1, ELAC1, ELAPOR1, ELF3, ELF4, ELK1, ELMO1, ELOA, ELOVL1, ELOVL7, EMCN, EMILIN2, EML1, EML6,
EMP2, EMP3, ENDOD1, ENKUR, ENO1, ENPP3, ENTPD2, ENTREP1, ENTREP2, EPHA10, EPHA5, EPHB3, EPHX3, EPOP, ERBB3, ERCC8, ERO1B, ESAM, ESPN, ESRRG, ESYT1, ETFBKMT, ETHE1, ETNK2, ETNPPL,
EVA1A, EVA1C, EXT1, EXTL2, F8, FAABTP, FAAH, FABP4, FADD, FADS3, FAF2, FAHD2A, FAHD2B, FAM114A2, FAM124A, FAM13A, FAM13C, FAM167A, FAM178B, FAM20A, FAM20C, FAM227B, FAM229B, FAM234B, FAM241A,
FAM43A, FAM53A, FAM81B, FAM89B, FARP2, FARS2, FAXC, FAXDC2, FBF1, FBLN7, FBXL2, FBXL3, FBXL5, FBXO15, FBXO16, FBXO2, FBXO30, FBXO32, FBXO36, FBXO8, FBXO9, FBXW10, FBXW10B, FCGBP, FCGR2A,
FCHO1, FDX1, FER1L5, FER1L6, FGF11, FGF12, FGFR2, FHL1, FHL3, FHOD3, FIBCD1, FKBP1A, FKBP1C, FKBP4, FLII, FLNA, FLRT1, FLT1, FLT4, FMNL1, FMOD, FN1, FOXA2, FOXE1, FOXJ1,
FOXO1, FOXP2, FPGT, FPGT-TNNI3K, FREM2, FRMD5, FSTL3, FTH1, FUBP3, FYN, FZD4, FZD8, G0S2, GAB2, GAB4, GABRB2, GABRB3, GALC, GALE, GALNT10, GALNT17, GALNT18, GAP43, GARNL3, GATAD2A,
GBP1, GBP2, GBP3, GCFC2, GCK, GCNT2, GCSH, GDF10, GDF15, GFOD2, GGCT, GGT1, GGT2P, GGT3P, GGTLC1, GGTLC2, GGTLC3, GHR, GIN1, GJB1, GJB3, GJB6, GLDC, GLI3, GLIS3,
GLMN, GLMP, GLRX3, GLS2, GLT8D1, GLT8D2, GLUL, GNA14, GNA15, GNAI1, GNAL, GNG7, GNMT, GOLGA1, GOLGA7B, GOLT1A, GORASP1, GP5, GPAM, GPD1L, GPER1, GPM6A, GPM6B, GPR153, GPR155,
GPR161, GPX4, GRAMD1A, GRAMD1B, GRB14, GRB7, GRHL3, GRIK4, GRIN2C, GSN, GSTM3, GTF2E2, GTF2IRD1, GTF3C1, GZF1, H2BC5, HACD1, HACL1, HAP1, HAPLN3, HCN4, HDAC4, HDHD2, HEBP1, HECTD4,
HELZ, HES2, HFE, HFM1, HGD, HGS, HHEX, HIVEP3, HK1, HLA-DMA, HLA-DOA, HLA-DQA1, HLA-DQA2, HLA-DQB1, HLA-DQB2, HLA-DRA, HLA-DRB1, HLA-DRB3, HLA-DRB4, HLA-DRB5, HLF, HMCES, HMGA1, HMGCR, HMGCS1,
HMGN5, HNRNPA3, HOGA1, HPGDS, HPN, HPSE, HSBP1, HSD11B2, HSD17B3, HSD17B4, HSD17B6, HSD3B7, HSDL1, HSP90B1, HSP90B2P, HSPA5, HYCC2, HYKK, HYOU1, ICAM1, ICAM5, ID3, ID4, IDS, IER2,
IER5L, IFIT2, IFT140, IFT88, IFTAP, IGDCC3, IGDCC4, IGF2BP3, IGFBP6, IGFBPL1, IGSF3, IGSF9, IHO1, IL11RA, IL17D, IL17RD, IL1RAP, IL1RN, IL22RA1, IL4R, IMPA2, IMPACT, INAVA, INF2, INHBC,
INPP5A, INPPL1, INSL3, INSYN2B, IP6K3, IPCEF1, IQCE, IQCH, IQGAP2, IQGAP3, IRF5, IRS1, IRS4, ISCA1, ISM1, ITGA1, ITGA3, ITGAM, ITGB2, ITGB4, ITGB8, ITM2A, ITPKC, ITPR1, ITPRIPL2,
IVD, IYD, JAK3, JHY, KANK2, KATNAL2, KATNIP, KCNAB1, KCNE3, KCNIP3, KCNIP4, KCNJ13, KCNJ2, KCNK16, KCNK2, KCNK3, KCNN4, KCNQ1, KCNQ3, KCP, KCTD10, KCTD15, KCTD17, KCTD2, KCTD8,
KDM4B, KDR, KHDRBS2, KHDRBS3, KIAA1614, KIF19, KIF5A, KIF6, KIT, KIZ, KLC3, KLF16, KLHL2, KLHL8, KLK10, KLK7, KMT5A, KMT5B, KRT15, KRT19, KRT222, KRT80, KSR1, KY, L3MBTL4,
LAD1, LAMB3, LASP1, LATS2, LAYN, LCA5L, LCLAT1, LCMT1, LCN2, LCP1, LDHD, LDLR, LEKR1, LEMD1, LENG9, LGALS1, LGALS3, LGI3, LGMN, LIFR, LIMCH1, LINGO2, LIPG, LIPH, LIPT2,
LLGL1, LMAN2L, LMLN, LMNA, LMNTD2, LMOD1, LNP1, LPAR5, LPCAT2, LPGAT1, LRFN4, LRG1, LRGUK, LRP1B, LRP2, LRP6, LRRC2, LRRC4C, LRRC7, LRRIQ1, LRRIQ3, LRRN2, LRRTM2, LRTOMT, LSR,
LURAP1L, LY6E, LY6G6C, LYN, LYNX1, LYNX1-SLURP2, LYRM7, LZTS2, MACC1, MACIR, MACO1, MACROH2A1, MAD2L2, MAFB, MAFF, MAGED2, MAGEL2, MAGI1, MAGI2, MAGI3, MAGT1, MAMLD1, MANF, MAP1LC3A, MAP1S,
MAP2, MAP2K6, MAP3K4, MAP3K6, MAP4, MAP6, MAP7D1, MAPDA, MAPK10, MAPK4, MAPKAPK2, MAPKAPK3, MAPKBP1, MAPRE2, MARCO, MARK3, MARVELD2, MAT2A, MATN2, MBOAT2, MCCC2, MCM5, MCUB, MDFIC, MDH1B,
MDK, ME1, ME3, MED15, MED20, MED8, MEDAG, MEF2C, MESD, MET, MFGE8, MFSD2B, MGAT3, MGAT4B, MIA3, MICAL2, MID1, MIEF2, MIF4GD, MINDY1, MIOX, MIS12, MKRN2, MKS1, MLEC,
MLH3, MLLT1, MLLT3, MLXIPL, MMEL1, MMP15, MNDA, MPL, MPPE1, MPPED2, MPZL2, MRC2, MRO, MROH6, MROH7, MROH8, MRPL14, MRS2, MSI1, MSMO1, MSN, MST1R, MT1X, MT2A, MTARC1,
MTARC2, MTCH1, MTERF4, MTMR11, MTMR4, MTURN, MUC1, MUC20, MUC21, MVP, MYCL, MYCLP1, MYCT1, MYH14, MYH15, MYH3, MYLK4, MYO10, MYO1D, MYO1G, MYO1H, MYRIP, MYT1, N4BP3, NAA40,
NAB2, NABP1, NALF2, NAMPT, NAP1L2, NAP1L5, NAXD, NCAM1, NCF2, NCOA5, NDFIP1, NDRG2, NEB, NECAB1, NECTIN3, NECTIN4, NEGR1, NEK10, NEK11, NELFCD, NETO2, NEXMIF, NEXN, NFE2L3, NFIA,
NFKB2, NFKBIE, NGEF, NIBAN1, NIBAN2, NICN1, NLK, NOD1, NOL4, NOXRED1, NPC1, NPC2, NPR3, NPTXR, NR2C2AP, NRIP1, NSD2, NSMCE3, NSUN4, NT5C2, NT5C3B, NTAN1, NUCB2, NUDT16, NUDT6,
NUDT9, NUMB, NUS1, NWD1, NXN, OAZ2, OCA2, OCIAD2, ODAM, OLFM2, OLFM3, OLR1, OPHN1, OPTN, OR2A1, OR2A42, OR2T12, OR2T33, OR2T8, OR2W3, OSCAR, OSCP1, OTOS, P2RY6, PABPC1,
PABPC3, PABPC4, PABPC5, PACS2, PAFAH1B3, PAIP2B, PALM, PALM2AKAP2, PAM, PAPOLG, PAPSS1, PAPSS2, PARP8, PAX6, PAX8, PBX4, PC, PCLO, PDE11A, PDE5A, PDE7B, PDE8A, PDE8B, PDE9A, PDGFD,
PDIA3, PDIA4, PDIA5, PDIA6, PDK3, PDLIM3, PDLIM4, PDLIM7, PDZK1IP1, PEA15, PEAR1, PEG3, PELI1, PERM1, PERP, PEX11A, PFKFB1, PFKFB3, PGF, PGGT1B, PHF13, PHF19, PHF20L1, PHKB, PHLDA2,
PHLDA3, PHLPP1, PHYHIP, PI4K2A, PIANP, PIERCE1, PIGN, PIH1D2, PIK3R3, PIWIL2, PKHD1L1, PKM, PKNOX2, PKP2, PLA2R1, PLAAT3, PLAU, PLAUR, PLCD3, PLCD4, PLCH1, PLCL1, PLD4, PLEC, PLEKHA4,
PLEKHA6, PLEKHD1, PLEKHH1, PLEKHM2, PLEKHN1, PLK3, PLP2, PLRG1, PLSCR3, PLXNA3, PMAIP1, PMS2, PNMA8A, PNPLA5, PNPLA6, POFUT1, POFUT2, POLI, POLR3B, POLR3C, POLR3F, POMT2, PON2, POU2F3, PPARGC1A,
PPIL1, PPM1L, PPP1R13B, PPP1R13L, PPP1R1B, PPP1R42, PPP6R3, PPT1, PRDM11, PRDM16, PREX2, PRICKLE1, PRICKLE2, PRIMA1, PRKACB, PRKCE, PRKCQ, PRKG1, PRKN, PRMT9, PROS1, PROX1, PRPS1, PRPSAP1, PRSS16,
PRSS22, PRSS23, PRTG, PRUNE1, PSG1, PSG3, PSG4, PSG6, PSG7, PSG8, PSG9, PSMB8, PSMB9, PSPH, PSTPIP2, PTCH2, PTGR3, PTK2B, PTP4A3, PTPN21, PTPN9, PTPRE, PTPRF, PTPRQ, PTPRU,
PWWP3B, PYGM, PYHIN1, QDPR, QRICH2, QSOX1, R3HDM1, R3HDM4, RAB1A, RAB32, RABGGTA, RABGGTB, RABL3, RAC2, RAD23B, RAD51D, RADIL, RAG1, RAG2, RALGPS1, RANBP10, RANBP3L, RAP1GAP, RAP2B, RAPGEF2,
RARB, RARG, RASD2, RASGEF1A, RASGEF1B, RASGRF1, RASGRP3, RASSF6, RASSF9, RAVER2, RBBP8NL, RBM17, RBM20, RBM47, RC3H1, RCAN2, RCBTB2, RCC2, RDH11, RDH5, RDX, RELB, RENBP, REXO2, RFFL,
RFLNB, RFX4, RGCC, RGN, RGS16, RGS17, RGS8, RHOBTB1, RHOG, RIBC1, RIC8B, RILPL1, RILPL2, RIMKLA, RIMKLB, RIN1, RIOX2, RIPK2, RIPOR3, RMDN1, RND2, RND3, RNF144A, RNF149, RNF150,
RNF183, RNF220, ROPN1L, RPS2, RPS4X, RPS6KA6, RRP9, RRS1, RSKR, RSPH4A, RSPH6A, RSPO4, RTKN, RTN3, RTN4R, RUBCN, RUNX1, RUNX1T1, RUNX2, RUSC2, RWDD4, RYR1, RYR2, S100A1, S100A10,
S100A11, S100A16, S100A4, S100A6, SALL2, SALL4, SAMD1, SAMD15, SAMD5, SAXO6, SCD, SCEL, SCGB2A1, SCGB2A2, SCML2, SCN1B, SCNN1A, SCPEP1, SCTR, SCUBE1, SCUBE3, SDC2, SDC3, SDC4, SDF2L1,
SDSL, SEC62, SEL1L3, SELENBP1, SELENOV, SELPLG, SEMA3D, SEPTIN9, SERINC2, SERPINA1, SETDB2, SETMAR, SFN, SFRP1, SFTPB, SFXN3, SGK1, SH2D4B, SH2D6, SH3BGRL3, SH3BP1, SH3BP2, SH3RF1, SHANK2, SHROOM4,
SIAH2, SIRT4, SKA2, SLC10A4, SLC10A7, SLC15A2, SLC15A4, SLC16A2, SLC18B1, SLC1A2, SLC1A5, SLC20A1, SLC20A2, SLC22A23, SLC22A4, SLC24A3, SLC25A15, SLC25A33, SLC25A37, SLC25A38, SLC25A42, SLC25A45, SLC26A4, SLC26A7, SLC26A9,
SLC27A4, SLC27A6, SLC29A4, SLC2A8, SLC33A1, SLC34A2, SLC35B1, SLC35B3, SLC35D2, SLC35F2, SLC35G1, SLC38A12, SLC39A11, SLC39A14, SLC39A7, SLC39A9, SLC3A2, SLC4A4, SLC5A8, SLC7A4, SLC7A6, SLC9B1, SLCO2A1, SLCO4A1, SLITRK5,
SLPI, SMAD9, SMARCA2, SMARCAL1, SMIM29, SMIM3, SMO, SMOC2, SNAP25, SNAPC2, SNED1, SNPH, SNRNP25, SNX11, SNX29, SNX29P2, SNX4, SNX8, SOCS2, SOD3, SORBS2, SOSTDC1, SOX4, SP110, SPAG5,
SPATA17, SPATA2, SPATA4, SPATA7, SPATS2L, SPCS2, SPCS3, SPECC1, SPEF2, SPG7, SPHK1, SPI1, SPINT1, SPOCK2, SPTBN1, SPTBN2, SPX, SRARP, SRCIN1, SRGAP2, SRPRB, ST14, ST6GALNAC3, ST6GALNAC5, ST7,
ST8SIA4, STAC, STAM, STARD13, STAT1, STAT5A, STAT6, STBD1, STK17B, STK25, STKLD1, STOX2, STRA6, STX3, STXBP5L, SULT1A1, SULT1A2, SULT1A3, SULT1A4, SULT1C3, SULT1C4, SULT2B1, SUOX, SUSD4, SUSD5,
SYDE2, SYN1, SYNDIG1, SYNDIG1L, SYNE1, SYNGR2, SYNGR3, SYNM, SYNPO, SYP, SYT1, SYT12, SYT9, SYTL1, SYTL3, SYTL5, TACSTD2, TAF11, TAF1D, TAF8, TAGLN2, TAP1, TAPT1, TATDN2, TAX1BP3,
TBC1D19, TBC1D2, TBC1D4, TBCE, TBX22, TCEAL9, TCEANC, TCF7L1, TCFL5, TCIRG1, TCTA, TCTN1, TDRD6, TEC, TECTA, TEKT4, TENM2, TEX2, TEX261, TFAP2C, TFCP2L1, TFF3, TG, TGFA, TGFBR1,
TGIF2, TGM1, TGM2, THEMIS2, THNSL1, THOC5, THUMPD1, TIMM29, TIMP1, TIMP4, TLE1, TLE6, TLK2, TLN2, TM2D2, TM9SF1, TMC6, TMC8, TMCO1, TMED10, TMED4, TMED8, TMEM117, TMEM135, TMEM14B,
TMEM14C, TMEM14DP, TMEM14EP, TMEM150C, TMEM163, TMEM164, TMEM167B, TMEM168, TMEM170B, TMEM171, TMEM184A, TMEM218, TMEM220, TMEM232, TMEM253, TMEM263, TMEM267, TMEM41A, TMEM43, TMEM47, TMEM50B, TMEM53, TMEM64, TMEM79, TMEM92,
TMEM98, TMPRSS4, TMPRSS6, TMSB10, TNC, TNFRSF11B, TNFRSF12A, TNFRSF18, TNFRSF1A, TNFRSF21, TNN, TNNI3K, TNS1, TOGARAM1, TOM1L2, TOMM34, TOMT, TP53I11, TP53INP2, TPD52L1, TPMT, TPO, TPPP, TPST1, TRA2B,
TRAF6, TRAM2, TRAPPC6A, TREM2, TRERF1, TRIM41, TRIM47, TRIM58, TRIM61, TRIM66, TRIP4, TRIT1, TRMO, TRMT10A, TRMT10B, TRMT5, TRMT9B, TRO, TRPC6, TRPM3, TRPV6, TSGA10, TSNAXIP1, TSPAN7, TTC23L,
TTL, TTLL7, TTPAL, TTYH2, TUBA4A, TUBB1, TUBB3, TUBB6, TUSC1, TXNDC15, TXNL1, TYROBP, UBE2E2, UBE2G2, UBE2I, UBE2L6, UBE2O, UBN2, UBQLN4, UGT8, UNC119B, UNC13C, UNC5CL, UNC80, UPP1,
USP16, USP20, USP40, USP44, USP46, USP49, UST, VARS1, VASN, VASP, VAT1, VDAC3, VEGFA, VIPR1, VLDLR, VPS16, VWA5A, WASF3, WBP1L, WBP2, WDR20, WDR55, WDR72, WDR93, WFS1,
WNT10A, WNT4, WSCD2, WTIP, WWOX, XK, XPA, YBX3, YIPF1, YWHAH, ZBTB2, ZBTB25, ZBTB40, ZBTB5, ZC3H12B, ZC3H12C, ZC3H8, ZC4H2, ZCWPW2, ZFP3, ZFP36L2, ZFP41, ZFYVE19, ZHX3, ZKSCAN5,
ZKSCAN7, ZMAT4, ZMYND11, ZMYND15, ZNF180, ZNF22, ZNF280B, ZNF287, ZNF346, ZNF438, ZNF486, ZNF506, ZNF512B, ZNF518A, ZNF518B, ZNF536, ZNF541, ZNF569, ZNF618, ZNF652, ZNF679, ZNF709, ZNF722, ZNF735, ZNF804B,
ZNF852, ZNRF2, ZRANB3, ZSCAN5A, ZSCAN5B, ZSCAN5C, ZSCAN5DP, ZYX
